# mRNA 5'-UTR binding

Organism: Homo sapiens
Source: Gene Ontology annotations
Aspect: molecular function
Evidence codes: IBA biological aspect of ancestor; IDA direct assay; IEA electronic annotation; IMP mutant phenotype; ISS sequence or structural similarity

Binding to an mRNA molecule at its 5' untranslated region.

Genes annotated directly (27):
- RPS7 (ribosomal protein S7): enables, IDA PMID:16213212
- RPL5 (ribosomal protein L5): enables, IDA PMID:16213212
- RARA (retinoic acid receptor alpha): enables, IEA
- CCT5 (chaperonin containing TCP1 subunit 5): enables, IDA PMID:16213212
- DDX3X (DEAD-box helicase 3 X-linked): enables, IDA PMID:22872150
- IGF2BP3 (insulin like growth factor 2 mRNA binding protein 3): enables, IDA PMID:9891060; IEA
- DHX36 (DEAH-box helicase 36): enables, IDA PMID:26489465
- SYNCRIP (synaptotagmin binding cytoplasmic RNA interacting protein): enables, IBA
- MYH10 (myosin heavy chain 10): enables, IDA PMID:20603131
- PRRC2B (proline rich coiled-coil 2B): enables, ISS
- RSL1D1 (ribosomal L1 domain containing 1): enables, IDA PMID:16213212
- RPS13 (ribosomal protein S13): enables, IDA PMID:16213212
- RNGTT (RNA guanylyltransferase and 5'-phosphatase): enables, IEA
- FMR1 (fragile X messenger ribonucleoprotein 1): enables, IDA PMID:19166269
- RPS14 (ribosomal protein S14): enables, IDA PMID:7867928
- RPS3A (ribosomal protein S3A): enables, IDA PMID:16213212
- GNL3 (G protein nucleolar 3): enables, IDA PMID:16213212
- IGF2BP1 (insulin like growth factor 2 mRNA binding protein 1): enables, IDA PMID:9891060; IEA
- LARP1 (La ribonucleoprotein 1, translational regulator): enables, IDA PMID:24532714; IMP PMID:25940091; IDA PMID:26206669; IDA PMID:28379136; 1 more
- LARP6 (La ribonucleoprotein 6, translational regulator): enables, IDA PMID:20603131; IMP PMID:21746880; IDA PMID:22190748
- UTP23 (UTP23 small subunit processome component): enables, IDA PMID:16213212
- RPL26 (ribosomal protein L26): enables, IMP PMID:16213212
- PRRC2A (proline rich coiled-coil 2A): enables, ISS; IEA
- SHMT1 (serine hydroxymethyltransferase 1): enables, IDA (has input SHMT1; negatively regulates glycine hydroxymethyltransferase activity) PMID:10995219
- NUCLEOLIN (nucleolin multifunctional protein): enables, IDA PMID:16213212; IBA
- IGF2BP2 (insulin like growth factor 2 mRNA binding protein 2): enables, IDA PMID:9891060; IEA
- RPL41 (ribosomal protein L41): enables, IDA PMID:16213212

Identifier: GO:0048027
Synonyms: mRNA 5' UTR binding
Parent terms: is a mRNA binding
